# resistance to chemicals: increased (dieldrin)

Organism: Saccharomyces cerevisiae S288C
Source: Saccharomyces Genome Database phenotype annotations

Genes whose perturbation gives this phenotype (321):
- ABF2: null, homozygous diploid, large-scale survey PMID:23358190
- ACE2: null, homozygous diploid, large-scale survey PMID:23358190
- ADO1: null, homozygous diploid, large-scale survey PMID:23358190
- AEP3: null, homozygous diploid, large-scale survey PMID:23358190
- AFG3: null, homozygous diploid, large-scale survey PMID:23358190
- AIM10: null, homozygous diploid, large-scale survey PMID:23358190
- AIM29: null, homozygous diploid, large-scale survey PMID:23358190
- ARC18: null, homozygous diploid, large-scale survey PMID:23358190
- ARX1: null, homozygous diploid, large-scale survey PMID:23358190
- ASC1: null, homozygous diploid, large-scale survey PMID:23358190
- ATG42 (carboxypeptidase C): null, homozygous diploid, large-scale survey PMID:23358190
- ATO3: null, homozygous diploid, large-scale survey PMID:23358190
- ATP5: null, homozygous diploid, large-scale survey PMID:23358190
- ATS1 (Ats1p): null, homozygous diploid, large-scale survey PMID:23358190
- BCH2: null, homozygous diploid, large-scale survey PMID:23358190
- BER1: null, homozygous diploid, large-scale survey PMID:23358190
- BFA1: null, homozygous diploid, large-scale survey PMID:23358190
- BIL1: null, homozygous diploid, large-scale survey PMID:23358190
- BNI1: null, homozygous diploid, large-scale survey PMID:23358190
- BRO1: null, homozygous diploid, large-scale survey PMID:23358190
- BRR1: null, homozygous diploid, large-scale survey PMID:23358190
- BUD20: null, homozygous diploid, large-scale survey PMID:23358190
- BUD21: null, homozygous diploid, large-scale survey PMID:23358190
- BUD28: null, homozygous diploid, large-scale survey PMID:23358190
- BUD31: null, homozygous diploid, large-scale survey PMID:23358190
- CAF40: null, homozygous diploid, large-scale survey PMID:23358190
- CHD1: null, homozygous diploid, large-scale survey PMID:23358190
- CIN8: null, homozygous diploid, large-scale survey PMID:23358190
- CNL1: null, homozygous diploid, large-scale survey PMID:23358190
- COS1: null, homozygous diploid, large-scale survey PMID:23358190
- CPR7: null, homozygous diploid, large-scale survey PMID:23358190
- CYK3: null, homozygous diploid, large-scale survey PMID:23358190
- CYM1: null, homozygous diploid, large-scale survey PMID:23358190
- DBP7: null, homozygous diploid, large-scale survey PMID:23358190
- DFP4: null, homozygous diploid, large-scale survey PMID:23358190
- DIA4: null, homozygous diploid, large-scale survey PMID:23358190
- DIT1: null, homozygous diploid, large-scale survey PMID:23358190
- DPB4: null, homozygous diploid, large-scale survey PMID:23358190
- DUG1: null, homozygous diploid, large-scale survey PMID:23358190
- EAF3: null, homozygous diploid, large-scale survey PMID:23358190
- ECM21: null, homozygous diploid, large-scale survey PMID:23358190
- ECM3: null, homozygous diploid, large-scale survey PMID:23358190
- EDE1: null, homozygous diploid, large-scale survey PMID:23358190
- EFT2: null, homozygous diploid, large-scale survey PMID:23358190
- ELM1: null, homozygous diploid, large-scale survey PMID:23358190
- ELP4: null, homozygous diploid, large-scale survey PMID:23358190
- ELP6: null, homozygous diploid, large-scale survey PMID:23358190
- EMC6 (Emc6p): null, homozygous diploid, large-scale survey PMID:23358190
- EMI2: null, homozygous diploid, large-scale survey PMID:23358190
- ENT2: null, homozygous diploid, large-scale survey PMID:23358190
- EPS1: null, homozygous diploid, large-scale survey PMID:23358190
- EST1: null, homozygous diploid, large-scale survey PMID:23358190
- ETR1: null, homozygous diploid, large-scale survey PMID:23358190
- ETT1: null, homozygous diploid, large-scale survey PMID:23358190
- EXO5: null, homozygous diploid, large-scale survey PMID:23358190
- FCY2: null, homozygous diploid, large-scale survey PMID:23358190
- FCY22: null, homozygous diploid, large-scale survey PMID:23358190
- FIG1: null, homozygous diploid, large-scale survey PMID:23358190
- FIG4: null, homozygous diploid, large-scale survey PMID:23358190
- FIR1: null, homozygous diploid, large-scale survey PMID:23358190
- FRE3 (ferric-chelate reductase): null, homozygous diploid, large-scale survey PMID:23358190
- FYV1: null, homozygous diploid, large-scale survey PMID:23358190
- FYV12: null, homozygous diploid, large-scale survey PMID:23358190
- FYV5: null, homozygous diploid, large-scale survey PMID:23358190
- FYV7 (Fyv7p): null, homozygous diploid, large-scale survey PMID:23358190
- GAL1: null, homozygous diploid, large-scale survey PMID:23358190
- GCN3: null, homozygous diploid, large-scale survey PMID:23358190
- GEP3: null, homozygous diploid, large-scale survey PMID:23358190
- GEP5: null, homozygous diploid, large-scale survey PMID:23358190
- GGC1: null, homozygous diploid, large-scale survey PMID:23358190
- GIM4: null, homozygous diploid, large-scale survey PMID:23358190
- GIS1: null, homozygous diploid, large-scale survey PMID:23358190
- GIT1: null, homozygous diploid, large-scale survey PMID:23358190
- GLN3: null, homozygous diploid, large-scale survey PMID:23358190
- GLO3: null, homozygous diploid, large-scale survey PMID:23358190
- GPP1: null, homozygous diploid, large-scale survey PMID:23358190
- GTF1 (glutamyl-tRNA(Gln) amidotransferase subunit F): null, homozygous diploid, large-scale survey PMID:23358190
- HAT2: null, homozygous diploid, large-scale survey PMID:23358190
- HER2: null, homozygous diploid, large-scale survey PMID:23358190
- HIT1: null, homozygous diploid, large-scale survey PMID:23358190
- HMG1 (hydroxymethylglutaryl-CoA reductase (NADPH) HMG1): null, homozygous diploid, large-scale survey PMID:23358190
- HMO1 (Hmo1p): null, homozygous diploid, large-scale survey PMID:23358190
- HNT3: null, homozygous diploid, large-scale survey PMID:23358190
- HPM1 (protein-histidine N-methyltransferase): null, homozygous diploid, large-scale survey PMID:23358190
- HRK1: null, homozygous diploid, large-scale survey PMID:23358190
- HSV2: null, homozygous diploid, large-scale survey PMID:23358190
- IAT4: null, homozygous diploid, large-scale survey PMID:23358190
- IFM1: null, homozygous diploid, large-scale survey PMID:23358190
- IKI3 (Elongator subunit IKI3): null, homozygous diploid, large-scale survey PMID:23358190
- INP52 (phosphatidylinositol-3-/phosphoinositide 5-phosphatase INP52): null, homozygous diploid, large-scale survey PMID:23358190
- IRC13: null, homozygous diploid, large-scale survey PMID:23358190
- IRC16: null, homozygous diploid, large-scale survey PMID:23358190
- IRC19: null, homozygous diploid, large-scale survey PMID:23358190
- IRC2 (Dubious open reading frame; unlikely to encode a functional protein, based on available experimental and comparative sequence data; partially overlaps ALT2/YDR111C; null mutant displays increased levels of spontaneous Rad52p foci): null, homozygous diploid, large-scale survey PMID:23358190
- IRC4: null, homozygous diploid, large-scale survey PMID:23358190
- ISR1: null, homozygous diploid, large-scale survey PMID:23358190
- IST3: null, homozygous diploid, large-scale survey PMID:23358190
- ISW2: null, homozygous diploid, large-scale survey PMID:23358190
- ISY1: null, homozygous diploid, large-scale survey PMID:23358190
- ITC1: null, homozygous diploid, large-scale survey PMID:23358190
- KAP120: null, homozygous diploid, large-scale survey PMID:23358190
- KAP123: null, homozygous diploid, large-scale survey PMID:23358190
- KNS1: null, homozygous diploid, large-scale survey PMID:23358190
- KTI12: null, homozygous diploid, large-scale survey PMID:23358190
- LEA1: null, homozygous diploid, large-scale survey PMID:23358190
- LEE1: null, homozygous diploid, large-scale survey PMID:23358190
- LEU4: null, homozygous diploid, large-scale survey PMID:23358190
- LIA1: null, homozygous diploid, large-scale survey PMID:23358190
- LRP1: null, homozygous diploid, large-scale survey PMID:23358190
- MBP1: null, homozygous diploid, large-scale survey PMID:23358190
- MEF1: null, homozygous diploid, large-scale survey PMID:23358190
- MEF2: null, homozygous diploid, large-scale survey PMID:23358190
- MGM1: null, homozygous diploid, large-scale survey PMID:23358190
- MGR3: null, homozygous diploid, large-scale survey PMID:23358190
- MHR1: null, homozygous diploid, large-scale survey PMID:23358190
- MMS2: null, homozygous diploid, large-scale survey PMID:23358190
- MRH4: null, homozygous diploid, large-scale survey PMID:23358190
- MRM1 (Mrm1p): null, homozygous diploid, large-scale survey PMID:23358190
- MRP1: null, homozygous diploid, large-scale survey PMID:23358190
- MRP21 (mitochondrial 37S ribosomal protein bS21m MRP21): null, homozygous diploid, large-scale survey PMID:23358190
- MRP51: null, homozygous diploid, large-scale survey PMID:23358190
- MRP7 (mitochondrial 54S ribosomal protein bL27m MRP7): null, homozygous diploid, large-scale survey PMID:23358190
- MRPL10 (mitochondrial 54S ribosomal protein uL15m MRPL10): null, homozygous diploid, large-scale survey PMID:23358190
- MRPL11: null, homozygous diploid, large-scale survey PMID:23358190
- MRPL16: null, homozygous diploid, large-scale survey PMID:23358190
- MRPL24: null, homozygous diploid, large-scale survey PMID:23358190
- MRPL31: null, homozygous diploid, large-scale survey PMID:23358190
- MRPL38: null, homozygous diploid, large-scale survey PMID:23358190
- MRPL4: null, homozygous diploid, large-scale survey PMID:23358190
- MRPS5: null, homozygous diploid, large-scale survey PMID:23358190
- MRX14: null, homozygous diploid, large-scale survey PMID:23358190
- MRX16: null, homozygous diploid, large-scale survey PMID:23358190
- MSC1: null, homozygous diploid, large-scale survey PMID:23358190
- MSH1 (mismatch repair ATPase MSH1): null, homozygous diploid, large-scale survey PMID:23358190
- MTF2: null, homozygous diploid, large-scale survey PMID:23358190
- MTQ2: null, homozygous diploid, large-scale survey PMID:23358190
- MUB1: null, homozygous diploid, large-scale survey PMID:23358190
- MYG1: null, homozygous diploid, large-scale survey PMID:23358190
- NAM2: null, homozygous diploid, large-scale survey PMID:23358190
- NAP1: null, homozygous diploid, large-scale survey PMID:23358190
- NCE101: null, homozygous diploid, large-scale survey PMID:23358190
- NCL1: null, homozygous diploid, large-scale survey PMID:23358190
- NCS2: null, homozygous diploid, large-scale survey PMID:23358190
- NEW1: null, homozygous diploid, large-scale survey PMID:23358190
- NKP1: null, homozygous diploid, large-scale survey PMID:23358190
- NOP12: null, homozygous diploid, large-scale survey PMID:23358190
- NST1: null, homozygous diploid, large-scale survey PMID:23358190
- NUM1: null, homozygous diploid, large-scale survey PMID:23358190
- NUP133: null, homozygous diploid, large-scale survey PMID:23358190
- NUP170: null, homozygous diploid, large-scale survey PMID:23358190
- OPI11: null, homozygous diploid, large-scale survey PMID:23358190
- OPI7: null, homozygous diploid, large-scale survey PMID:23358190
- OPY1: null, homozygous diploid, large-scale survey PMID:23358190
- OTU2: null, homozygous diploid, large-scale survey PMID:23358190
- PDX3: null, homozygous diploid, large-scale survey PMID:23358190
- PIF1: null, homozygous diploid, large-scale survey PMID:23358190
- PUB1: null, homozygous diploid, large-scale survey PMID:23358190
- PYP1: null, homozygous diploid, large-scale survey PMID:23358190
- RAD16: null, homozygous diploid, large-scale survey PMID:23358190
- RAD27 (multifunctional nuclease RAD27): null, homozygous diploid, large-scale survey PMID:23358190
- RBS1: null, homozygous diploid, large-scale survey PMID:23358190
- RCO1: null, homozygous diploid, large-scale survey PMID:23358190
- REI1: null, homozygous diploid, large-scale survey PMID:23358190
- RGA1: null, homozygous diploid, large-scale survey PMID:23358190
- RGA2: null, homozygous diploid, large-scale survey PMID:23358190
- RMR1: null, homozygous diploid, large-scale survey PMID:23358190
- RPA14: null, homozygous diploid, large-scale survey PMID:23358190
- RPA34: null, homozygous diploid, large-scale survey PMID:23358190
- RPA49: null, homozygous diploid, large-scale survey PMID:23358190
- RPL13A: null, homozygous diploid, large-scale survey PMID:23358190
- RPL16A: null, homozygous diploid, large-scale survey PMID:23358190
- RPL16B (60S ribosomal protein uL13 RPL16B): null, homozygous diploid, large-scale survey PMID:23358190
- RPL19B: null, homozygous diploid, large-scale survey PMID:23358190
- RPL22A: null, homozygous diploid, large-scale survey PMID:23358190
- RPL24A (60S ribosomal protein eL24 RPL24A): null, homozygous diploid, large-scale survey PMID:23358190
- RPL27A: null, homozygous diploid, large-scale survey PMID:23358190
- RPL27B: null, homozygous diploid, large-scale survey PMID:23358190
- RPL2A: null, homozygous diploid, large-scale survey PMID:23358190
- RPL2B: null, homozygous diploid, large-scale survey PMID:23358190
- RPL34A: null, homozygous diploid, large-scale survey PMID:23358190
- RPL4A: null, homozygous diploid, large-scale survey PMID:23358190
- RPL6B: null, homozygous diploid, large-scale survey PMID:23358190
- RPL7A: null, homozygous diploid, large-scale survey PMID:23358190
- RPL8B: null, homozygous diploid, large-scale survey PMID:23358190
- RPL9A: null, homozygous diploid, large-scale survey PMID:23358190
- RPL9B: null, homozygous diploid, large-scale survey PMID:23358190
- RPN10: null, homozygous diploid, large-scale survey PMID:23358190
- RPS0A: null, homozygous diploid, large-scale survey PMID:23358190
- RPS0B: null, homozygous diploid, large-scale survey PMID:23358190
- RPS10B: null, homozygous diploid, large-scale survey PMID:23358190
- RPS11B: null, homozygous diploid, large-scale survey PMID:23358190
- RPS14A: null, homozygous diploid, large-scale survey PMID:23358190
- RPS16B: null, homozygous diploid, large-scale survey PMID:23358190
- RPS17B: null, homozygous diploid, large-scale survey PMID:23358190
- RPS18A: null, homozygous diploid, large-scale survey PMID:23358190
- RPS18B: null, homozygous diploid, large-scale survey PMID:23358190
- RPS19A: null, homozygous diploid, large-scale survey PMID:23358190
- RPS1A: null, homozygous diploid, large-scale survey PMID:23358190
- RPS21A: null, homozygous diploid, large-scale survey PMID:23358190
- RPS21B: null, homozygous diploid, large-scale survey PMID:23358190
- RPS23A: null, homozygous diploid, large-scale survey PMID:23358190
- RPS23B: null, homozygous diploid, large-scale survey PMID:23358190
- RPS24A: null, homozygous diploid, large-scale survey PMID:23358190
- RPS26B: null, homozygous diploid, large-scale survey PMID:23358190
- RPS28A: null, homozygous diploid, large-scale survey PMID:23358190
- RPS28B: null, homozygous diploid, large-scale survey PMID:23358190
- RPS29A: null, homozygous diploid, large-scale survey PMID:23358190
- RPS30A (40S ribosomal protein eS30 RPS30A): null, homozygous diploid, large-scale survey PMID:23358190
- RPS30B: null, homozygous diploid, large-scale survey PMID:23358190
- RPS4B: null, homozygous diploid, large-scale survey PMID:23358190
- RPS6A (40S ribosomal protein eS6 RPS6A): null, homozygous diploid, large-scale survey PMID:23358190
- RPS6B: null, homozygous diploid, large-scale survey PMID:23358190
- RPS7A: null, homozygous diploid, large-scale survey PMID:23358190
- RPS7B: null, homozygous diploid, large-scale survey PMID:23358190
- RRG1: null, homozygous diploid, large-scale survey PMID:23358190
- RRG8 (Rrg8p): null, homozygous diploid, large-scale survey PMID:23358190
- RRP6: null, homozygous diploid, large-scale survey PMID:23358190
- RRP8: null, homozygous diploid, large-scale survey PMID:23358190
- RRT16: null, homozygous diploid, large-scale survey PMID:23358190
- RSM18: null, homozygous diploid, large-scale survey PMID:23358190
- RSM24: null, homozygous diploid, large-scale survey PMID:23358190
- RSM27: null, homozygous diploid, large-scale survey PMID:23358190
- RSM7 (mitochondrial 37S ribosomal protein uS7m RSM7): null, homozygous diploid, large-scale survey PMID:23358190
- RTG2: null, homozygous diploid, large-scale survey PMID:23358190
- RTR1: null, homozygous diploid, large-scale survey PMID:23358190
- SEC28: null, homozygous diploid, large-scale survey PMID:23358190
- SEM1: null, homozygous diploid, large-scale survey PMID:23358190
- SHE9: null, homozygous diploid, large-scale survey PMID:23358190
- SIP5 (Sip5p): null, homozygous diploid, large-scale survey PMID:23358190
- SLA1 (cytoskeletal protein-binding protein SLA1): null, homozygous diploid, large-scale survey PMID:23358190
- SLX8: null, homozygous diploid, large-scale survey PMID:23358190
- SNT309: null, homozygous diploid, large-scale survey PMID:23358190
- SOD2: null, homozygous diploid, large-scale survey PMID:23358190
- SOH1: null, homozygous diploid, large-scale survey PMID:23358190
- SOV1: null, homozygous diploid, large-scale survey PMID:23358190
- SPT10: null, homozygous diploid, large-scale survey PMID:23358190
- SRB2: null, homozygous diploid, large-scale survey PMID:23358190
- SRB5: null, homozygous diploid, large-scale survey PMID:23358190
- SRN2: null, homozygous diploid, large-scale survey PMID:23358190
- SRO9: null, homozygous diploid, large-scale survey PMID:23358190
- SRP40: null, homozygous diploid, large-scale survey PMID:23358190
- SSN2: null, homozygous diploid, large-scale survey PMID:23358190
- SSQ1: null, homozygous diploid, large-scale survey PMID:23358190
- SSZ1: null, homozygous diploid, large-scale survey PMID:23358190
- STM1: null, homozygous diploid, large-scale survey PMID:23358190
- SUC2: null, homozygous diploid, large-scale survey PMID:23358190
- SYG1: null, homozygous diploid, large-scale survey PMID:23358190
- TAE1: null, homozygous diploid, large-scale survey PMID:23358190
- TAH1 (Tah1p): null, homozygous diploid, large-scale survey PMID:23358190
- TDA5: null, homozygous diploid, large-scale survey PMID:23358190
- TDH2: null, homozygous diploid, large-scale survey PMID:23358190
- TIF4631: null, homozygous diploid, large-scale survey PMID:23358190
- TIP41: null, homozygous diploid, large-scale survey PMID:23358190
- TMA20: null, homozygous diploid, large-scale survey PMID:23358190
- TMA22: null, homozygous diploid, large-scale survey PMID:23358190
- TMA46: null, homozygous diploid, large-scale survey PMID:23358190
- TOS1: null, homozygous diploid, large-scale survey PMID:23358190
- TPH3: null, homozygous diploid, large-scale survey PMID:23358190
- TPO1: null, homozygous diploid, large-scale survey PMID:23358190
- UBR2 (putative ubiquitin-protein ligase UBR2): null, homozygous diploid, large-scale survey PMID:23358190
- UPA1: null, homozygous diploid, large-scale survey PMID:23358190
- UPS1: null, homozygous diploid, large-scale survey PMID:23358190
- URH1: null, homozygous diploid, large-scale survey PMID:23358190
- UTH1: null, homozygous diploid, large-scale survey PMID:23358190
- UTR1: null, homozygous diploid, large-scale survey PMID:23358190
- VAC14: null, homozygous diploid, large-scale survey PMID:23358190
- VAC7: null, homozygous diploid, large-scale survey PMID:23358190
- VAC8: null, homozygous diploid, large-scale survey PMID:23358190
- VAM10: null, homozygous diploid, large-scale survey PMID:23358190
- VMS1: null, homozygous diploid, large-scale survey PMID:23358190
- VPH1: null, homozygous diploid, large-scale survey PMID:23358190
- VPS21: null, homozygous diploid, large-scale survey PMID:23358190
- VPS25: null, homozygous diploid, large-scale survey PMID:23358190
- VPS27: null, homozygous diploid, large-scale survey PMID:23358190
- VPS28: null, homozygous diploid, large-scale survey PMID:23358190
- VPS38: null, homozygous diploid, large-scale survey PMID:23358190
- VPS5: null, homozygous diploid, large-scale survey PMID:23358190
- VPS60 (Vps60p): null, homozygous diploid, large-scale survey PMID:23358190
- VPS8: null, homozygous diploid, large-scale survey PMID:23358190
- VPS9: null, homozygous diploid, large-scale survey PMID:23358190
- VTA1: null, homozygous diploid, large-scale survey PMID:23358190
- WHI2: null, homozygous diploid, large-scale survey PMID:23358190
- YBR138C: null, homozygous diploid, large-scale survey PMID:23358190
- YDL023C: null, homozygous diploid, large-scale survey PMID:23358190
- YDL062W: null, homozygous diploid, large-scale survey PMID:23358190
- YDR114C (uncharacterized protein): null, homozygous diploid, large-scale survey PMID:23358190
- YDR431W: null, homozygous diploid, large-scale survey PMID:23358190
- YEL068C: null, homozygous diploid, large-scale survey PMID:23358190
- YGL072C: null, homozygous diploid, large-scale survey PMID:23358190
- YGL088W: null, homozygous diploid, large-scale survey PMID:23358190
- YGL114W (uncharacterized protein): null, homozygous diploid, large-scale survey PMID:23358190
- YGL214W: null, homozygous diploid, large-scale survey PMID:23358190
- YGR127W: null, homozygous diploid, large-scale survey PMID:23358190
- YGR219W: null, homozygous diploid, large-scale survey PMID:23358190
- YIL060W: null, homozygous diploid, large-scale survey PMID:23358190
- YIL067C: null, homozygous diploid, large-scale survey PMID:23358190
- YJR026W: null, homozygous diploid, large-scale survey PMID:23358190
- YJR038C: null, homozygous diploid, large-scale survey PMID:23358190
- YKR047W: null, homozygous diploid, large-scale survey PMID:23358190
- YKU70: null, homozygous diploid, large-scale survey PMID:23358190
- YLR252W: null, homozygous diploid, large-scale survey PMID:23358190
- YLR349W: null, homozygous diploid, large-scale survey PMID:23358190
- YLR358C: null, homozygous diploid, large-scale survey PMID:23358190
- YLR366W: null, homozygous diploid, large-scale survey PMID:23358190
- YML094C-A: null, homozygous diploid, large-scale survey PMID:23358190
- YML100W-A: null, homozygous diploid, large-scale survey PMID:23358190
- YML116W-A: null, homozygous diploid, large-scale survey PMID:23358190
- YML119W: null, homozygous diploid, large-scale survey PMID:23358190
- YMR075C-A: null, homozygous diploid, large-scale survey PMID:23358190
- YMR245W: null, homozygous diploid, large-scale survey PMID:23358190
- YNL108C: null, homozygous diploid, large-scale survey PMID:23358190
- YNL115C: null, homozygous diploid, large-scale survey PMID:23358190
- YNL226W: null, homozygous diploid, large-scale survey PMID:23358190
- YNL228W: null, homozygous diploid, large-scale survey PMID:23358190
- YNL266W: null, homozygous diploid, large-scale survey PMID:23358190
- YNL324W: null, homozygous diploid, large-scale survey PMID:23358190
- YNR005C: null, homozygous diploid, large-scale survey PMID:23358190
- YOR309C: null, homozygous diploid, large-scale survey PMID:23358190
- YPL080C: null, homozygous diploid, large-scale survey PMID:23358190
- YPL102C: null, homozygous diploid, large-scale survey PMID:23358190
- ZUO1: null, homozygous diploid, large-scale survey PMID:23358190

Parent terms: is a resistance to chemicals: increased
